# Cyclophosphamide Metabolism Pathway

Organism: Mus musculus
Source: PathWhiz, Enrichment Map gene sets
Note: members projected from human orthologs

Genes (8):
Aldh1a1 Aldh3a1 Cyp2a5 Cyp2b10 Cyp2c50 Cyp2c65 Cyp3a16 Gstm2

Identifier: PW000580
